Organism: Homo sapiens
Source: Alliance of Genome Resources disease annotations
Evidence codes: IAGP association of genotype and phenotype

Associated genes (1):
- FAR1 (fatty acyl-CoA reductase 1): implicated, IAGP

Disease: rhizomelic chondrodysplasia punctate type 4
A rhizomelic chondrodysplasia punctate that has material basis in homozygous or compound heterozygous mutation in the FAR1 gene on chromosome 11p15, which is required for the conversion of fatty acyl-CoAs to fatty alcohols, causing reduction or complete loss of FAR1 activity result in peroxisomal FAR1 deficiency.
Identifier: DOID:0081243
Synonyms: FATTY ACYL-COA REDUCTASE 1 DEFICIENCY; Peroxisomal Fatty Acyl-CoA Reductase 1 Disorder; PFCRD
Parent terms: is a rhizomelic chondrodysplasia punctata; is a lipid metabolism disorder
